Compounds and their targets, DrugCentral
Organism: Mus musculus

dihydroergotamine: Cckbr (pIC50 4.64; gpcr)
pentagastrin: Cckbr (pIC50 9.1; gpcr)
pancreozymin: Cckbr (pIC50 9.52; gpcr)
sincalide: Cckbr (pIC50 9.52; gpcr); Cckar (pKi 9.52; gpcr)
maraviroc: Ccr5 (pIC50 8.28; gpcr)
pilocarpine: Chrm1 (pEC50 5.16; gpcr)
xanomeline: Chrm1 (pEC50 5.24; gpcr)
nicotine: Chrna7 (pKi 6.61; ion channel); Chrna4 (pIC50 8.15; ion channel); Trpa1 (pEC50 5; ion channel)
rimonabant: Cnr2 (pKi 6.43; gpcr); Cnr1 (pKi 8.82; gpcr)
cannabidiol: Cnr2 (pKi 6.64; gpcr)
dronabinol: Cnr2 (pKi 8.04; gpcr); Cnr1 (pKi 7.4; gpcr)
nabilone: Cnr2 (pKi 8.74; gpcr)
opicapone: Comt (inhibitor; pKi 8.82; enzyme)
corticorelin: Crhr2 (agonist; pKi 7.8; gpcr)
osilodrostat: Cyp11b2 (pIC50 6.68; enzyme)
fadrozole: Cyp11b2 (pIC50 6.72; enzyme)
ketoconazole: Cyp27b1 (pIC50 6.44; enzyme)
orlistat: Dagla (pIC50 7.7; enzyme)
aminopterin: Dhfr (pIC50 8.7; enzyme); Fpgs (pKi 4.75; enzyme)
trimetrexate: Dhfr (pKi 10.22; enzyme)
methotrexate: Dhfr (pKi 5.41; enzyme); Tyms (pKi 4.35; enzyme)
pemetrexed: Dhfr (pKi 6.25; enzyme); Tyms (pKi 6.47; enzyme); Gart (inhibitor; pKi 5.03; enzyme)
trimethoprim: Dhfr (pKi 6.3; enzyme)
edatrexate: Dhfr (pKi 6; enzyme)
teriflunomide: Dhodh (pIC50 7.16; enzyme)
leflunomide: Dhodh (pIC50 7.52; enzyme)
sitagliptin: Dpp4 (pIC50 7.16; enzyme)
omarigliptin: Dpp4 (pIC50 7.36; enzyme)
lysergide: Drd1 (pKi 6.74; gpcr)
apomorphine: Drd1 (pKi 7; gpcr)
menadione: Dusp1 (pIC50 4.62; enzyme)
sivelestat: Elane (pIC50 6.84; enzyme)
triclocarban: Ephx1 (pIC50 6.44; enzyme)
estradiol: Esr2 (pIC50 8.64; transcription factor); Esr1 (pIC50 8.66; transcription factor)
diethylstilbestrol: Esrra (antagonist; pIC50 5.3; nuclear hormone receptor)
vildagliptin: Fap (pIC50 4.28; enzyme)
linagliptin: Fap (pIC50 6.43; enzyme)
sirolimus: Fkbp1a (pIC50 9; enzyme)
glucagon: Glp1r (pEC50 10.36; gpcr)
buserelin: Gnrhr (agonist; pEC50 10.05; gpcr)
